exc_gl_L nucleus
Caenorhabditis elegans, WormBase anatomy annotations

left nucleus of binuclear syncytium excretory gland, fused, send processes to ring,open into excretory duct.

Identifier: WBbt:0004536
Parent terms: is a nucleus; is a Nucleus; part of excretory gland cell

Genes expressed here (1):
- efn-2 (Ephrin RBD domain-containing protein): WBPaper00044067
